# Small cell carcinoma of the cervix

Organism: Homo sapiens
Source: Enrichr library DisGeNET
Set type: genes associated with a disease
Resource: https://www.disgenet.org

Genes (9):
- VIL1 (villin 1)
- CHGA (chromogranin A)
- MIR100 (microRNA 100)
- CDKN2A (cyclin dependent kinase inhibitor 2A)
- TP53 (tumor protein p53)
- HIF1A (hypoxia inducible factor 1 subunit alpha)
- MIR145 (microRNA 145)
- MIR143 (microRNA 143)
- MIRLET7C (microRNA let-7c)
